microRNA set: cerebellar Purkinje cell layer morphogenesis (GO:0021692)
Species: Mus musculus
Database: miEAA, GO Annotations indirect mature

microRNAs (38):
- mmu-let-7a-5p
- mmu-let-7b-5p
- mmu-let-7c-5p
- mmu-let-7d-5p
- mmu-let-7e-5p
- mmu-let-7f-5p
- mmu-let-7g-5p
- mmu-let-7i-5p
- mmu-miR-124-3p
- mmu-miR-149-5p
- mmu-miR-15a-5p
- mmu-miR-181a-5p
- mmu-miR-185-5p
- mmu-miR-1897-5p
- mmu-miR-190a-5p
- mmu-miR-1961
- mmu-miR-19b-3p
- mmu-miR-24-3p
- mmu-miR-301b-3p
- mmu-miR-3057-5p
- mmu-miR-3065-5p
- mmu-miR-327
- mmu-miR-340-5p
- mmu-miR-344d-3p
- mmu-miR-344e-3p
- mmu-miR-3473a
- mmu-miR-3473c
- mmu-miR-34b-5p
- mmu-miR-369-3p
- mmu-miR-374b-5p
- mmu-miR-410-3p
- mmu-miR-539-5p
- mmu-miR-669b-5p
- mmu-miR-687
- mmu-miR-706
- mmu-miR-7b-5p
- mmu-miR-882
- mmu-miR-98-5p
